GO term: GARP complex
Species: Aspergillus nidulans FGSC A4
Database: Gene Ontology annotations
Description: A quatrefoil tethering complex required for retrograde traffic from the early endosome back to the late Golgi and biogenesis of cytoplasmic vesicles.
Identifier: GO:0000938
Synonyms: Golgi associated retrograde protein complex; VFT tethering complex; Vps fifty three tethering complex
Parent terms: is a vesicle tethering complex; part of Golgi apparatus; part of cytoplasmic vesicle
Aspect: cellular component
Evidence codes: IBA biological aspect of ancestor; IEA electronic annotation

Genes annotated directly (4):
- ANIA_02736 (putative GARP complex subunit Vps53): part of, IBA; IEA
- ANIA_03015 (COG1/VPS51 family protein): part of, IEA
- ANIA_04014 (protein vps52): part of, IBA
- ANIA_07993 (vacuolar protein sorting-associated protein 54): part of, IBA; IEA
